MED23
Homo sapiens, Harmonizome dataset NURSA Protein-Protein Interactions

mediator complex subunit 23. The activation of gene transcription is a multistep process that is triggered by factors that recognize transcriptional enhancer sites in DNA. These factors work with co-activators to direct transcriptional initiation by the RNA polymerase II apparatus. The protein encoded by this gene is a subunit of the CRSP (cofactor required for SP1 activation) complex, which, along with TFIID, is required for efficient activation by SP1. This protein is also a component of other multisubunit complexes e.g. thyroid hormone receptor-(TR-) associated proteins which interact with TR and facilitate TR function on DNA templates in conjunction with initiation factors and cofactors. This protein also acts as a metastasis suppressor. Several alternatively spliced transcript variants encoding different isoforms have been described for this gene. [provided by RefSeq, Jul 2012] (NCBI Entrez Gene Database, 9439)

Link: http://www.ncbi.nlm.nih.gov/gene/9439
Set type: interacting protein
Association: protein-protein associations by co-occurrence of proteins in complexes recovered using IP-MS
Measurement: protein complex by immuno-precipitation followed by mass spectrometry

Genes (10):
MED4 MED17 MED12 MED24 MED20 MED1 MED14 MED27 MED15 MED13
